Organism: Rattus norvegicus
Source: Alliance of Genome Resources disease annotations
Evidence codes: IEA electronic annotation

Associated genes (2):
- Hspd1 (heat shock protein family D (Hsp60) member 1): implicated via orthology, IEA based on HSPD1 (Hsa)
- Hspd1l1 (heat shock protein family D (Hsp60) member 1 like 1): implicated via orthology, IEA based on HSPD1 (Hsa)

Disease: hypomyelinating leukodystrophy 4
A hypomyelinating leukodystrophy characterized by autosomal recessive inheritance of hypotonia, nystagmus, psychomotor developmental delay, and severe hypomyelinating leukoencephalopathy that has material basis in homozygous mutation in the HSPD1 gene on chromosome 2q33.
Identifier: DOID:0060789
Synonyms: HLD4; MITCHAP60 disease; mitochondrial HSP60 chaperonopathy; Pelizaeus-Merzbacher-like disease due to HSPD1 mutation
Parent terms: is a autosomal recessive disease; is a hypomyelinating leukodystrophy; is a mitochondrial metabolism disease
